Set: Norovirus Hu/GII-4/CGMH27/2010/TW full_polyprotein 1..1699
Species: Homo sapiens
Database: Enrichr library Virus-Host PPI P-HIPSTer 2020
Set type: human proteins that interact, or are predicted to interact, with a virus or viral protein
Resource: http://phipster.org/

Genes (49):
- ABL1 (ABL proto-oncogene 1, non-receptor tyrosine kinase)
- APP (amyloid beta precursor protein)
- ATM (ATM serine/threonine kinase)
- BAG3 (BAG cochaperone 3)
- BRCA1 (BRCA1 DNA repair associated)
- CBX5 (chromobox 5)
- CD8A (CD8 subunit alpha)
- CDK2 (cyclin dependent kinase 2)
- CSNK2A1 (casein kinase 2 alpha 1)
- CTNNB1 (catenin beta 1)
- CUL1 (cullin 1)
- CUL3 (cullin 3)
- DIAPH1 (diaphanous related formin 1)
- EP300 (EP300 lysine acetyltransferase)
- ESR1 (estrogen receptor 1)
- EVL (Enah/Vasp-like)
- EZR (ezrin)
- F2 (coagulation factor II, thrombin)
- FASLG (Fas ligand)
- FN1 (fibronectin 1)
- GRB2 (growth factor receptor bound protein 2)
- HSP90AA1 (heat shock protein 90 alpha family class A member 1)
- HSP90AB1 (heat shock protein 90 alpha family class B member 1)
- LILRB1 (leukocyte immunoglobulin like receptor B1)
- MSN (moesin)
- PKM (pyruvate kinase M1/2)
- SFN (stratifin)
- SQSTM1 (sequestosome 1)
- SRC (SRC proto-oncogene, non-receptor tyrosine kinase)
- SRPK2 (SRSF protein kinase 2)
- STAT1 (signal transducer and activator of transcription 1)
- STAT3 (signal transducer and activator of transcription 3)
- TAP2 (transporter 2, ATP binding cassette subfamily B member)
- TARS1 (threonyl-tRNA synthetase 1)
- TERF1 (telomeric repeat binding factor 1)
- TERF2 (telomeric repeat binding factor 2)
- TP53 (tumor protein p53)
- TRAF2 (TNF receptor associated factor 2)
- TRIB3 (tribbles pseudokinase 3)
- TRIM28 (tripartite motif containing 28)
- VARS1 (valyl-tRNA synthetase 1)
- VCAM1 (vascular cell adhesion molecule 1)
- VCP (valosin containing protein)
- YWHAB (tyrosine 3-monooxygenase/tryptophan 5-monooxygenase activation protein beta)
- YWHAE (tyrosine 3-monooxygenase/tryptophan 5-monooxygenase activation protein epsilon)
- YWHAG (tyrosine 3-monooxygenase/tryptophan 5-monooxygenase activation protein gamma)
- YWHAH (tyrosine 3-monooxygenase/tryptophan 5-monooxygenase activation protein eta)
- YWHAQ (tyrosine 3-monooxygenase/tryptophan 5-monooxygenase activation protein theta)
- YWHAZ (tyrosine 3-monooxygenase/tryptophan 5-monooxygenase activation protein zeta)
